Gene set: PMC9805873-Supp Data.xlsx-dCas9-SALL1-SDS3 CD46 Pool-Id SALL1
Species: Homo sapiens
Database: Enrichr library Rummagene transcription factors
Study: PMC9805873
Set type: gene sets mined from supplementary tables of open-access papers
Resource: https://rummagene.com/

Genes (27):
APLNR ARMCX5-GPRASP2 CD46 CST6 FMC1 FMC1-LUC7L2 GCOM1 GPRASP2 HBB HBD IGFBP3 JMJD7-PLA2G4B KRT19 MEST MYZAP PEDS1 PEDS1-UBE2V1 PLA2G4A PLA2G4B POLR2M SPINT1 SULT1A1 SULT1A2 SULT1A3 SULT1A4
TACSTD2 TSSK2
